Organism: Homo sapiens
Source: Harmonizome dataset CTD Gene-Chemical Interactions
Set type: chemical
Association: gene-chemical associations by manual literature curation
Measurement: association by literature curation

Genes (199):
PTGS1 H4C16 HDAC3 TIMP1 ERBB2 PF4 CXCL8 NPPB CAT ASIC3 YWHAZ MCL1 LDLR RPS6KB1 STAT3 LEP LPA GKN1 SI PPARA ALB SIRT1 CASP6 CD36 FOSL1
GP6 BCL2 CASP9 RAC1 CCR3 MMP9 LCT GAS6 PTGIR PECAM1 PRKCD IL6 CCND1 STAT6 ABCC5 UGT1A1 CDKN1A RELA CYSLTR2 MYC GSK3B AKR1C3 PRKCE REN PARP1
GDF15 CHUK BID GPT HBEGF SLC22A7 GSTT2 SBSN IL4 CD151 GSTA2 LTA SCARB1 NFKB1 NOS2 ADORA3 CXCL1 SELP E2F1 VCAM1 SMAP2 PEPD CCL2 YWHAE CASP7
UGT1A10 NGFR FCER1A SERPINA1 DIABLO IFNG RPS6 BAK1 CCNB1 FGA EPHX2 CD44 SERPINB5 BAX MTOR IL2 IKBKB ADK MAPK1 SPARC G6PD MMP2 IL10 JUN MAPK14
SELL IGLC2 SLC22A9 XRCC3 CDKN1B ITGA2B UGT1A7 APOE ALDH1A1 CEBPB VIP CD40LG SLC16A1 PDGFB CALM1 MPO EIF4EBP1 CES2 F2R PRKCB CTNNB1 PPARG PTGS2 ITGA2 ITGB2
IL1RN TP53 TNFSF10 PMAIP1 TCF4 NQO1 PPARD ICAM1 GGT1 CYSLTR1 AKT1 TF LIF ABCC1 CCND3 PPBP HLA-DRB1 CDK2 NOS3 PF4V1 F2 SAT1 PTGES NAT1 NFKBIB
UGT1A3 CASP3 CD165 OTC DCD GSTT1 ANPEP FAS RB1 FGB GFAP XIAP ABCC4 LTC4S THBS1 IL1B PON1 FGG CX3CL1 BIRC5 TNF ITGB3 SLC22A11 PYGL ABCB1
UGT1A8 LMNA AKR1C2 PLAUR MAPK3 GAST ABCA1 HSF1 IL12B HNMT OSM NFKBIA AKR1C1 AGT SLC22A6 PTGDR2 ILK H2AX ACTB BCL2L1 IL12A TBXA2R CASP8 TNFRSF10B

Gene list: Aspirin
Link: http://ctdbase.org/detail.go?type=chem&acc=D001241
